# (2E,6E)-farnesyl diphosphate synthase activity

Organism: Saccharomyces cerevisiae S288C
Source: Gene Ontology annotations
Aspect: molecular function
Evidence codes: EXP inferred from experiment; IBA biological aspect of ancestor; IDA direct assay; IEA electronic annotation; RCA reviewed computational analysis

Catalysis of the reaction: (2E)-geranyl diphosphate + isopentenyl diphosphate = (2E,6E)-farnesyl diphosphate + diphosphate.

Genes annotated directly (2):
- BTS1 (farnesyltranstransferase): enables, IEA
- ERG20 (bifunctional (2E,6E)-farnesyl diphosphate synthase/dimethylallyltranstransferase): enables, IDA PMID:2681213; EXP PMID:8096487; IEA; IBA; 3 more

Identifier: GO:0004337
Synonyms: farnesyl diphosphate synthase activity; farnesyl pyrophosphate synthetase activity; farnesyl-diphosphate synthase activity; geranyltranstransferase activity
Parent terms: is a prenyl diphosphate synthase activity
